Organism: Homo sapiens
Source: TFLink, small- and large-scale evidence

Targets (2):
G6PC1, PCK1

Transcription factor: ZNF746 (zinc finger protein 746)
